Gene list: neurotransmitter receptor diffusion trapping (GO:0099628)
Species: Danio rerio
Database: FishEnrichr library GO Biological Process 2018
Set type: genes annotated to a Gene Ontology biological process

Genes (15):
dlg4b, cacng2a, cacng7a, cacng2b, cacng8a, cacng3b, cacng7b, gphna, gphnb, cacng4b, cacng3a, cacng5a, cacng8b, cacng4a, cacng5b
